# protein import into nucleus, translocation (GO:0000060)

Organism: Danio rerio
Source: FishEnrichr library GO Biological Process GeneRIF
Set type: genes linked to the term through PubMed papers that mention both

Genes (14):
- 192346
- ctnnb1 (catenin beta 1)
- dclk2a (doublecortin like kinase 2a)
- gata5 (GATA binding protein 5)
- ghra (growth hormone receptor a)
- ghrb (growth hormone receptor b)
- jdp2b (Jun dimerization protein 2b)
- mkks (MKKS centrosomal shuttling protein)
- nup62l (nucleoporin 62 like)
- rangrf (RAN guanine nucleotide release factor)
- smarcc1a (SWI/SNF related BAF chromatin remodeling complex subunit C1a)
- sox2 (SRY-box transcription factor 2)
- yap1 (Yes1 associated transcriptional regulator)
- zgc:162025 (zgc:162025)
